acute inflammation of lacrimal passage
Homo sapiens, Harmonizome dataset DISEASES Text-mining Gene-Disease Association Evidence Scores

Set type: disease
Association: gene-disease associations from automated text-mining of biomedical literature
Measurement: association by text-mining

Genes (22):
- DCXR (dicarbonyl and L-xylulose reductase)
- DEFA6 (defensin alpha 6)
- TRIP12 (thyroid hormone receptor interactor 12)
- DEFA5 (defensin alpha 5)
- EXT1 (exostosin glycosyltransferase 1)
- DCT (dopachrome tautomerase)
- MUC7 (mucin 7, secreted)
- MAEA (macrophage erythroblast attacher, E3 ubiquitin ligase)
- B4GALNT2 (beta-1,4-N-acetyl-galactosaminyltransferase 2 (SID blood group))
- AZU1 (azurocidin 1)
- DEFB4A (defensin beta 4A)
- DEFB1 (defensin beta 1)
- TFF3 (trefoil factor 3)
- MLLT1 (MLLT1 super elongation complex subunit)
- BPI (bactericidal permeability increasing protein)
- MUC4 (mucin 4, cell surface associated)
- MMUT (methylmalonyl-CoA mutase)
- CLDN1 (claudin 1)
- CLDN7 (claudin 7)
- CD79A (CD79a molecule)
- CAMP (cathelicidin antimicrobial peptide)
- FLNA (filamin A)
